response to DDT
Homo sapiens, Gene Ontology annotations

Any process that results in a change in state or activity of a cell or an organism (in terms of movement, secretion, enzyme production, gene expression, etc.) as a result of a DDT stimulus. DDT, dichlorodiphenyltrichloroethane, is a chlorinated hydrocarbon pesticide moderately toxic to humans and other animals.

Identifier: GO:0046680
Parent terms: is a response to insecticide
Aspect: biological process
Evidence codes: IEA electronic annotation

Genes annotated directly (1):
- CCNB1 (cyclin B1): involved in, IEA
